RERFLCSQ1
Homo sapiens, Harmonizome dataset DepMap CRISPR Gene Dependency

cell line derived from lung (Cancer Cell Line Encyclopedia)

Link: https://depmap.org/portal/cell_line/ACH-000442
Set type: cell line
Association: gene-cell line associations by sensitivity of cell line to gene knockdown
Measurement: relative cell proliferation

Genes (761):
LAMP3, CHRD, SACK1B, KCNMB2, FXR1, THPO, GLI2, CAMK2N2, MAGEF1, HTR3E, LRRFIP1, EFHC2, EPHB3, KIR2DL3, FZD1, STYXL1, USP13, FAM131A, ATP11B, PROC, B3GNT5, MAP6D1, ADH4, KLRC3, ABCC5,
TPBG, KLHL6, CALHM1, FAM3A, CRYBG1, TSPAN17, ADPGK, NXPH2, KLHL24, ANKRD34C, PTGDR, ZNF804B, MOB1A, PNMA8B, HOXD4, NKAIN2, CAMK2A, B3GALT1, ITPRIP, FAM151A, ANO6, ANK3, PCDHB13, ALOX5, SIRAL1,
CC2D2B, CCL24, DVL3, FBXO10, RBPJL, VWA5B2, ARHGAP21, KRT7, CRACR2A, PLVAP, CLCN5, ARHGDIB, TANC1, KRT74, DCHS1, RNF217, NMU, DUSP2, ABCC11, MFGE8, SLC29A3, TM9SF2, IRF2BPL, TFCP2L1, AHR,
EEF1AKMT4, INHBB, INSIG2, SPOP, GPRC6A, B3GNT2, TMEM17, NRTN, MPP2, MDGA1, PRPH2, PAPSS1, OLIG1, HTR3C, C3orf70, LATS2, ADRB3, KRTAP9-1, HOXD12, RAD54L2, GJB7, TNFRSF10D, EVA1A, CLDN15, SNCG,
ZNF366, SV2B, ARID5A, CCDC136, ATP12A, ANO8, ZCCHC10, MMRN2, SMURF1, GNRH2, HAAO, LBP, SUN5, BHLHA9, ADRA2B, SFT2D2, GPR150, SLCO3A1, PTPRF, CLDN3, ABI1, UGCG, ABCB11, DLL4, TRHR,
NKD1, GSC, UPK1B, GAREM1, TMEM63B, SLC35D3, CCIN, TCF24, TSPAN8, DOP1B, HNRNPLL, ACOXL, CHRNA1, TIMP1, TMEM51, SLC35H1, GRM5, PSAP, BCO1, PKD2, PRIMA1, IFNAR1, SLC66A2, A2M, MAP1S,
CORO1C, IGDCC4, XKRX, DOC2A, TBL2, FNDC9, BEST4, RAG1, SOX2, ST6GAL2, GYS2, CERS1, ABCA12, CCDC85C, CELA2B, IL1B, RELL1, CTH, ZNF641, MYO7B, TECTA, NES, CDHR1, ASB15, CCL25,
OCRL, LEMD3, BAG4, SRCIN1, PTH1R, SLC32A1, VPS8, ARHGAP44, AMER3, TMBIM6, TMEM59L, BAMBI, PWWP3A, DHRS9, HSPB1, SPPL3, RALGAPA1, CACNA1F, NPBWR1, ZSCAN25, LYPD5, QPRT, ANKRD46, SIN3B, LIX1,
ARHGEF37, ERBB3, AHDC1, GAB1, FLRT1, SLC35A2, FBLN7, PPIF, NEURL1B, NFE2L2, CFAP161, GRIP1, MINDY4, TMEM175, DGCR6, S100P, B4GALT1, FAM178B, C10orf105, ADRA1D, ADH1A, IKZF5, LY6G6C, GDI1, FUT3,
ELF1, PSG5, WDFY4, PEAR1, DDHD1, TTC14, IGFL3, FAM186A, FGL2, GLP2R, ASB18, PABPC3, LRRC8B, RNF125, CORIN, TAFA3, RSPO3, BMP5, ASIC1, WNT9B, SIPA1L3, POGK, ARNT, APBB2, TREM1,
ANKRD34A, IQSEC2, IREB2, ANKRD2, ARMCX5, PARP9, ACTR1B, SSH2, DNM3, FOXB1, RNF149, MARCKS, KRT79, DCP2, RER1, RNF6, SGMS2, MUTYH, NCSTN, COL17A1, SHC1, NR4A1, ZNF726, CHRNB3, PLXNA3,
SEMA4A, SCUBE3, PAIP2, ARHGAP22, RAB37, ADAMTS19, GDPD3, SLC9A2, TSSK6, EXTL3, MYO10, EPOR, DCUN1D1, GLT8D2, SNX3, LHX2, GJD2, SULF2, SLC35B4, GPR17, CCN2, PEX5L, PPP1R3F, ART5, KRT73,
PDE8B, DLX2, SH3PXD2B, TPPP2, MMP24, BHMT2, ACADM, FBXO45, OSBPL5, KCND3, TTBK2, STAC2, AMH, CNNM2, FBXO17, MCTS1, ADRA2A, RBM15B, PROSER1, LNPK, KCNMB3, SSTR3, ZBTB5, FZD7, FOXA1,
KCNG3, ATP4A, VSIG4, ZNF697, CXXC4, DMWD, SPTAN1, LAMP1, PELI2, ERICH1, IL36B, GALM, NCOA3, CEACAM6, MATN2, SLC16A7, RIPOR1, LARP1, UBL4B, CCDC138, CHIT1, TGFBRAP1, SLC33A1, JPH1, TMEM270,
JOSD1, PPP1R37, SEC14L6, CD14, CSGALNACT2, ALOXE3, FBXL18, CD164, CCL1, TCL1B, CELF6, MGST2, PDZRN4, NOTCH2, PLEKHB2, IL10, CITED4, PSKH2, KRT19, ZNF317, CCDC77, RBP3, TAS2R10, PRPH, PRDM2,
MTMR6, ABCF3, REEP3, SEL1L2, RHBDD3, KLHL26, FBXO9, C1QTNF5, VAMP3, CYP26B1, SPTBN1, DUOXA1, NRROS, C11orf16, COMP, HGD, ADAMTS20, LCE3C, CHDH, NRXN3, PLEKHF2, ZNF536, PRRG2, SPG7, SFTPB,
ARTN, OSBP2, DNAL4, TM2D1, BBS12, PCARE, TRIM25, CSMD2, POLR1D, SANBR, GRIN2C, AARD, CNNM4, ACSF3, MTCL2, LIN28A, UMOD, PTP4A1, FAT1, HECW1, AGFG2, FBXL19, LGALS9, CD209, LTBP3,
QSER1, PARL, CA9, ARL5A, VPS37D, HOOK2, ATP5MC3, NT5C1A, GPR6, NPR1, SAMD7, SOWAHC, UBTD2, LNX1, GFRAL, GPR26, MN1, PRDM15, ADCK1, SKIL, RBM12, YWHAG, TMCC3, KLHL41, ELOVL7,
APC, SFRP5, DGKQ, HAS3, ATP13A1, ARRDC4, CLEC11A, VAV3, NEU1, C1orf35, MLXIPL, HTRA4, TTBK1, CHAC1, ZNF639, TAPT1, CEBPA, LCT, HLA-DPB1, CLPB, PEX13, ERBB2, HTR3D, FHOD1, PTN,
SSR2, TMEM86A, HES5, CST1, SMIM3, PTGFRN, SP3, WNK4, OPRK1, RGS14, PAPPA2, PCSK1, SLC4A5, AUP1, LAGE3, PGRMC2, STAM, ASCL5, PRMT7, DOCK11, FCER1G, SLC23A1, OCSTAMP, MTMR4, HEATR5B,
DERL1, GAMT, ACSBG1, EGFR, SLC7A10, AQP8, C6, NRXN1, ATP7B, NIPA1, BORCS8, TAOK2, ENPP2, CEP350, DYNC1I1, FAM163A, DEGS2, ADAMTS8, CCDC93, PCDHGA1, RCN3, EDC4, SLC45A3, HEATR4, PCYT2,
PCED1A, JADE3, IL18RAP, PRR14, SHISA6, CASK, POM121, TIMM17A, VMA21, ADCY1, ZNF236, NEK11, ADGRB2, HMX1, PLEC, KCNK12, ORMDL2, GH1, SLC35B2, A3GALT2, TM6SF2, FRMD7, ZNF354C, ZFHX3, WIZ,
ATP13A5, TNFAIP1, TMPRSS11A, TLL2, C5, TMEM47, DSCAM, CILP2, FAAH, IL38, NOTCH4, LTBP2, AKAP8L, FAM184B, JUND, DLK1, UBAP2, TMEM125, MUC6, HDAC6, AMIGO3, FIBP, CYP26A1, EXT2, MCC,
IRF2BP2, GP5, CBR1, SPATC1L, MAST3, USP35, HCRTR2, TSGA10, RAPGEF5, TAL1, CCND3, HADH, CAPN14, GUSB, SAMD4B, TAAR2, RAB3A, POGLUT1, NEB, TRAF4, RGS1, USP11, PPP2R5A, SIX5, PBX4,
SLC27A1, LRRC2, C1QC, CPQ, ATP1A2, TBKBP1, ITPRIPL2, MFN1, PRAF2, LAMA4, SLC18A3, CACNA1G, PANX1, ZAR1, PGAP3, FCRL4, UNC45B, NAT16, NANOS2, WFS1, SLC5A9, DKK3, SLAIN2, IGFBPL1, BCL9L,
GGNBP2, GRAMD1A, TENM4, MPHOSPH8, HBS1L, STRIP1, SH3TC2, RHOG, SDK2, LAMA3, CFAP97D1, ASGR1, PDZK1IP1, FAM171A1, BARHL1, FAM194C, OTUD5, ATP1B2, CRIM1, ARHGAP5, BAALC, HEPACAM, TMEM64, TFAP4, SPNS1,
ERCC5, PABIR1, BAZ2B, GRM4, RBP1, GABRR2, DCPH1, MEX3D, KRT6A, ACAN, KCNJ3, C22orf15, BOD1L2, VPS29, GPA33, KCNJ11, SPAG8, NPY, VAMP7, ICAM5, SMUG1, TMEM221, LIG3, PSPC1, FOXE1,
MRC2, NDST1, TMEM109, H1-7, GAL3ST3, EVPLL, PLEKHO1, KIAA1614, ZXDB, LCA5, ACTG2, HINT3, CAPG, SCARA5, STING1, ZNF689, GRM6, SOAT2, ITIH6, ELFN2, NLGN2, TPST2, NEUROD4, MAEA, SACK1D,
AP2B1, FAH, VAMP2, RAP2B, RAB11FIP4, NFYA, TMEM33, HEXIM1, TFCP2, GRM3, ACACA, HECW2, BCAT2, FUT7, RAB11FIP5, FAM153A, ZBTB14, ZNF813, SSC4D, PLOD3, STXBP3, UBA6, SLC60A1, H4C7, FAR2,
RIPK2, PNCK, ITGAX, C19orf12, KRT72, ZNF728, NRIP2, MAP4K4, PSD2, EXOC6B, ANKRD52, RNF40, BLTP1, DBH, ZNF618, TMEM151B, PIK3R2, KCNS2, PPM1M, MIIP, ANKRD11, SEZ6, PATJ, TMED5, PRMT2IP,
NUTM2G, B4GALT3, OXT, CYFIP1, KCNIP3, EPS8L3, SOX21, PRSS35, PLCD1, PCDH19, RAPGEF1
